USH1G
Homo sapiens, miEAA, miRTarBase mature

microRNAs (42):
hsa-miR-184, hsa-miR-637, hsa-miR-4639-3p, hsa-miR-330-5p, hsa-miR-6870-3p, hsa-miR-608, hsa-miR-8089, hsa-miR-532-3p, hsa-miR-650, hsa-miR-1306-5p, hsa-miR-1178-3p, hsa-miR-4651, hsa-miR-342-5p, hsa-miR-4696, hsa-miR-363-5p, hsa-miR-7106-5p, hsa-miR-1827, hsa-miR-4643, hsa-miR-188-3p, hsa-miR-6819-5p, hsa-miR-6747-5p, hsa-miR-362-3p, hsa-miR-326, hsa-miR-8071, hsa-miR-4700-5p,
hsa-miR-4779, hsa-miR-6745, hsa-miR-765, hsa-miR-6812-5p, hsa-miR-8064, hsa-miR-3612, hsa-miR-4804-5p, hsa-miR-6737-5p, hsa-miR-6825-5p, hsa-miR-5685, hsa-miR-329-3p, hsa-miR-7155-5p, hsa-miR-2276-5p, hsa-miR-4664-5p, hsa-miR-4667-5p, hsa-miR-8485, hsa-miR-4690-3p
